# response to lead ion

Organism: Homo sapiens
Source: Gene Ontology annotations
Aspect: biological process
Evidence codes: IDA direct assay; IEA electronic annotation; ISS sequence or structural similarity; TAS traceable author statement

Any process that results in a change in state or activity of a cell or an organism (in terms of movement, secretion, enzyme production, gene expression, etc.) as a result of a lead ion stimulus.

Genes annotated directly (7):
- MAPT (microtubule associated protein tau): involved in, ISS (occurs in dentate gyrus of hippocampal formation; causally upstream of synapse assembly; causally upstream of learning or memory)
- PLSCR1 (phospholipid scramblase 1): involved in, IDA PMID:29748552
- PPP1CA (protein phosphatase 1 catalytic subunit alpha): involved in, ISS (occurs in dentate gyrus of hippocampal formation; causally upstream of synapse assembly; causally upstream of learning or memory); IEA
- PPP2CA (protein phosphatase 2 catalytic subunit alpha): involved in, TAS PMID:22387731; ISS (occurs in dentate gyrus of hippocampal formation; causally upstream of synapse assembly; causally upstream of learning or memory)
- PPP2CB (protein phosphatase 2 catalytic subunit beta): involved in, ISS (occurs in dentate gyrus of hippocampal formation; causally upstream of synapse assembly; causally upstream of learning or memory); IEA
- PPP5C (protein phosphatase 5 catalytic subunit): involved in, ISS (occurs in dentate gyrus of hippocampal formation; causally upstream of synapse assembly; causally upstream of learning or memory); IEA
- SLC34A1 (solute carrier family 34 member 1): involved in, IDA PMID:8898024

Genes annotated directly: involved in, IEA (10):
- ALAD (aminolevulinate dehydratase)
- APP (amyloid beta precursor protein)
- BACE1 (beta-secretase 1)
- BECN1 (beclin 1)
- CAT (catalase)
- CPOX (coproporphyrinogen oxidase)
- DNMT3A (DNA methyltransferase 3 alpha)
- FECH (ferrochelatase)
- MAP1LC3A (microtubule associated protein 1 light chain 3 alpha)
- PTH (parathyroid hormone)

Further genes annotated to more specific terms (2):
CLDN1, UCP2

Identifier: GO:0010288
Parent terms: is a response to metal ion
Child terms with annotated genes: cellular response to lead ion (3)
